# PD181575

Organism: Homo sapiens
Source: Probes & Drugs

Targets (6):
- ADRA2B (adrenoceptor alpha 2B): biochemical pActivity 6.78
- ADRA1D (adrenoceptor alpha 1D): biochemical pActivity 6.24
- ADRA1A (adrenoceptor alpha 1A): biochemical pActivity 6.24
- ADRA2A (adrenoceptor alpha 2A): biochemical pActivity 6.78
- ADRA1B (adrenoceptor alpha 1B): biochemical pActivity 6.24
- ADRA2C (adrenoceptor alpha 2C): biochemical pActivity 6.78
